Organism: Homo sapiens
Source: Harmonizome dataset GO Cellular Component Annotations 2015
Set type: cellular component

Genes (778):
SREBF2, CRIPAK, BFAR, SYVN1, SOAT2, NDUFB8, ECPAS, VCPIP1, CCDC47, PYCARD, EDEM1, ANK1, RAET1G, RYR2, CASQ2, SEC61B, POMGNT2, THY1, CLCC1, HMGCR, SPPL3, ARSB, KCNIP3, CAVIN1, SCN5A,
TMED2, PHTF2, MYOC, FGD5, HSP90B1, ZFYVE1, OPRM1, VAPB, CES2, DUS2, PHTF1, VASH1, SYNE3, UBXN4, CLDN14, APOC1, CYP2S1, LRBA, RPL10, NPHS2, CAV3, UNC93B1, ATP2A3, MEST, CD320,
PROM1, IRAG1, FGFR3, EBPL, ZDHHC19, SCD, DLG4, SULT2B1, PACS2, PIK3C2B, PIGH, TAS2R16, MAMDC2, P2RX3, UGT1A4, PSENEN, NPC2, CLDN8, ATP10A, LMTK1, ATP7A, USP17L17, SLC27A5, FKBP2, UBIAD1,
AQP2, SRP68, HAP1, MCFD2, TMX1, SELENOK, TMX3, UGT1A6, USP17L19, APOD, TMED1, P2RY13, KLHL14, PTGIS, PGAP1, ACSBG1, KCNA5, DERL2, RRS1, ALG9, ASPH, ATP1A3, TFPI, SLC9A1, PLEKHF2,
HACE1, RPN1, TRAPPC2L, PTGDS, AGA, CYP2D6, GET3, LPCAT2, LRRC59, MESD, ABCB9, CYB5R4, VCP, PSMF1, GNAZ, IFNGR1, TMEM214, PTN, STC2, TLR7, UGT1A3, MAP2K1, YKT6, ACSL3, NCF1,
P3H1, TLCD3B, TMCO1, USP17L8, PCSK6, NOX5, FIG4, TMT1A, ATP10B, SQSTM1, UBXN2B, CEMIP, KCNRG, NDFIP2, PKMYT1, SV2A, HTRA2, YTHDC2, YIPF6, FBXW7, UVRAG, CREB3, TRAM1, GRIP1, TMEM33,
ABCB6, CUBN, ATF6, STX17, SRP72, HYAL2, SPAST, PLN, RCN2, PARP16, MARCHF2, GBA2, FBXO2, SLC35B4, SMPD4, STAU2, TRAPPC4, RNF139, PDILT, HSPA13, TRAPPC2, DNAJC10, CYP19A1, RINT1, CPEB4,
ANKRD13C, SUCO, PLOD2, CDKAL1, ORMDL3, CERS6, LRRTM1, DDOST, PDIA3, PEX16, S100A7, PLCB4, MARCHF5, TAPBP, PKD2L1, ZDHHC1, AQP11, PSEN1, TRAPPC3L, ATP8A1, MAN1A1, USP17L5, ADPGK, GPER1, PLIN1,
ASS1, ANK3, FDFT1, CIDEC, PPP1R15A, BACE2, TRAPPC6A, SCGB1A1, RAB14, NTSR1, SLC35A2, TMTC2, DNAJB11, USP17L21, KCNN2, PPIB, ZDHHC13, CREB3L1, UBE2J2, PRKCA, ERAP1, ELOVL5, CAV1, EMD, ZDHHC12,
TRAPPC6B, CHP1, XBP1, CDS1, UGT1A8, PDZD2, CREB3L2, DPM1, APOE, PRKCSH, RYR1, REEP2, SEC23A, PTPN2, AGMO, MINPP1, HM13, USE1, RAP1GDS1, CCDC88A, DHCR24, CREG2, ARCN1, ZP3, CCDC78,
DSE, AGPAT1, CASP12, HLA-F, ZW10, LPCAT4, SLC26A6, SET, PRKCD, TMEM119, ZDHHC2, PCSK9, MYO5A, UBQLN1, CTSC, SSR2, TMEM50B, UGT1A9, PTP4A1, FKRP, SRPK1, DEGS1, NHLRC1, TMED10, BAX,
CLEC2D, RRBP1, HCRT, SSR1, INSIG1, SLC39A6, SPCS3, EHD4, CALCRL, TPBG, ADORA1, SEC22C, CREB3L3, DPM3, SRPRA, HHATL, TCL1A, TMC8, AQP5, TGFBR3, LSG1, P4HB, NRROS, EPHA4, POMT1,
PDE2A, ATL1, A1CF, TRAPPC9, UFL1, USP17L20, PXDN, ELOVL1, CBLN3, EEF1B2, RGMA, ANO7, SIL1, PLAAT3, CACNB1, SULF2, RNF103, CTSZ, MANF, SLC36A1, KDR, KCNA1, ERP29, TRAPPC3, MYO1D,
BNIP3L, SORL1, GIMAP8, USP17L10, P4HA2, TMF1, MSRB3, SEMA4F, HACD3, CACNA2D1, PRKCE, MR1, SEC62, WASHC5, SERAC1, TOR3A, SULF1, BCAP31, CYB5R3, EPM2AIP1, TMEM8B, NCEH1, RRAS2, MAPK8IP3, CLN6,
CCDC3, PLIN2, SERPINH1, AIFM3, MLC1, CCL2, EMC2, C19orf12, CRABP2, ATP8B3, STT3B, TMPRSS3, ATP11B, PDCD6, KCNG3, CPED1, AGPAT2, VAC14, CKAP4, USP17L1, TBL2, BNIP3, TDRD6, STUB1, POFUT1,
SNX10, ATL3, TMEM100, NCSTN, PRNP, GPAT3, CYP46A1, MRAP2, BACE1, SLC39A14, SGPL1, RTN4, EPHA5, ATP2A2, ALDH3A1, CAT, DNAJC3, TMEM247, HSD3B2, LRP2, KLK6, PLOD3, APEX1, THBS1, LTC4S,
CAPN2, ZDHHC14, ELOVL2, SLC39A7, F5, AKAP6, PHEX, UBXN2A, DLG1, EXT1, PRXL2B, SLMAP, IER3IP1, ITGA8, ITPR3, ADIPOQ, JAGN1, SOAT1, ITPR1, KDELR2, SEZ6, UBAC2, IL24, HTR5A, PDE9A,
EIF2AK3, UPK1A, PIGG, NSDHL, EEF1G, REEP4, ARSG, ERO1B, AOC3, CACNA1S, HACD4, STX8, SEC31A, ATP11A, AGL, LRP5, ERLIN1, RNF122, KCNIP4, VHL, TM7SF2, USP17L18, CIB1, CRAT, ZFYVE27,
ICMT, FKBP9, CERS5, BAK1, DDX41, TRAPPC1, SLC26A11, JPH4, STS, ACO1, SEC63, GPX7, HADHB, CERKL, CERS3, NPC1, HSD17B6, ELOVL3, USP17L22, SEC61A1, CISD2, ULBP1, CASP4, MGST1, DISP3,
ALG1, POMP, EMID1, SLC30A1, TP63, STAU1, EI24, ZDHHC11, RCN1, FAF2, ATP1A1, SEMA3B, P4HA1, LRP6, TMED9, NT5C3A, S100A1, OAS2, PGRMC1, GLYATL2, RTN3, ADAMTS9, TRAPPC5, UGGT1, NBEAL2,
KSR1, GRIN1, SCAP, ZDHHC6, TMEM192, CHI3L1, NCK1, EBP, UFSP2, P3H2, UGT2B28, CAMLG, B3GALNT2, REEP1, AIMP1, TECR, CNBP, MAP2K2, VCAM1, TOR1AIP2, TXNDC11, KEAP1, DDRGK1, CANX, STIM2,
ALOX5AP, PLP2, ATL2, PRKN, DHRS1, CERS1, NUCB2, PGS1, FIBIN, CATSPER3, NTRK2, GRINA, ATP10D, PSMG1, CRHBP, ZFAND2B, LRPAP1, PDIA4, KDSR, EEF1D, NOS1, CDC50A, PDE3B, PANX1, USP17L11,
PDIA6, FKTN, BRSK2, MPIG6B, SELENOM, VWF, SERPINA1, PLA2G12A, DBI, AHCYL1, PIGZ, TENM1, TMEM50A, CRHR2, VAPA, USP17L7, RTN4R, KTN1, UGT1A7, TSPO2, APH1A, BRINP3, FA2H, ELOVL4, MLEC,
GPC2, KCNJ2, VMP1, PUM3, PNPLA7, ERP27, GSTM2, TMEM98, HSPA5, TH, SRPX, CASQ1, RAB38, PLA2G2A, STIM1, GHDC, RDH14, SLC66A3, CRELD2, VRK2, CLN3, TMBIM6, MMEL1, ERLIN2, HSD17B10,
PTPN1, ZDHHC9, PRDX4, FNDC5, PRSS56, ERN1, PNPLA6, TOR1B, ABI1, TXNRD3, SGMS1, TMEM235, PIEZO1, SMIM14, KIFAP3, HSD11B2, MPDU1, HACD2, TMEM97, ALG12, SLC38A11, ATP2A1, CPQ, USO1, CYP51A1,
SLC37A4, NPLOC4, STOM, INF2, CRTAP, CALR, IKBIP, GPAT4, TMX4, TBC1D20, BDKRB1, SNCA, AHSA1, GRIK5, ZP2, STX18, TP53, FNDC4, ANP32A, RSAD2, UGT1A1, CDS2, PSEN2, RNF128, HERPUD1,
IFIT2, SLC7A11, AVPR2, TMEM64, TAFA1, GOLT1B, DNAJB9, ZDHHC22, PDIA2, CYP17A1, HTT, RPN2, ATP8B1, SPINK5, BECN1, LRRK2, TMEM117, SYNCRIP, CNPY2, MRAP, CLGN, UBE2G2, HMGCLL1, CALU, SRI,
LPCAT1, SAR1A, PCMT1, GRIN2A, DERL1, MTDH, CYBB, CLN5, USP17L12, HMOX1, KIF1C, TMED3, USP17L4, ORMDL2, STX5, AGR2, ACER1, CERS4, MOGAT2, SELENOS, USP17L3, ATP2B2, TPST2, ARB2A, WFS1,
TRDN, B3GALT5, SRD5A3, TPD52, RTN2, HPS6, CLU, YIPF4, MAL, ELOVL7, ALG1L1P, THBS4, DGAT2, EXT2, SCAPER, SERP1, PKD2, MOGS, TRIM59, ADCYAP1R1, INPP5K, FATE1, PDIA5, CLN8, MAN1B1,
PAPOLB, EXTL2, TXNDC5, DNASE1L1, CTSA, DNAJC1, BCL2, MSMO1, ELOVL6, CA4, USP17L13, FOS, CREB3L4, UGT1A10, CYP8B1, OAS1, BGLAP, SLC27A1, HAX1, HYOU1, ARL6IP5, PRSS50, ATP11C, GABARAP, KCNJ11,
TRPM4, EXTL3, CNIH4, RPE65, ENTPD5, NKRF, FGFR4, IFNGR2, PLCD4, GABARAPL1, BNIP1, AGPAT3, SLN, ERO1A, TMC6, VPREB3, PEX3, RANGRF, SYNE2, TOR1A, CERS2, TLR9, NCK2, GLUL, LRAT,
DHCR7, SGPP2, FCRLB

Gene set: endoplasmic reticulum
The irregular network of unit membranes, visible only by electron microscopy, that occurs in the cytoplasm of many eukaryotic cells. The membranes form a complex meshwork of tubular channels, which are often expanded into slitlike cavities called cisternae. The ER takes two forms, rough (or granular), with ribosomes adhering to the outer surface, and smooth (with no ribosomes attached). (Gene Ontology, GO_0005783)
Link: http://amigo.geneontology.org/amigo/term/GO:0005783
